Regulator: HSBP1 (heat shock factor binding protein 1)
Organism: Homo sapiens
Source: RegNetwork

Targets (4):
- HSPA1A (heat shock protein family A (Hsp70) member 1A)
- WASHC3 (WASH complex subunit 3)
- HSBP1 (heat shock factor binding protein 1)
- HSF1 (heat shock transcription factor 1)
